Organism: Mus musculus
Source: miEAA, miRTarBase mature

microRNAs (8):
- mmu-miR-329-3p
- mmu-miR-362-3p
- mmu-miR-466f-3p
- mmu-miR-466i-3p
- mmu-miR-466m-3p
- mmu-miR-466o-3p
- mmu-miR-467f
- mmu-miR-669f-3p

microRNA set: Oas1e
